Embryonic stem hES H1 PDB:200035 4plex protein B-1
Homo sapiens, Enrichr library ProteomicsDB 2020

Set type: proteins with high abundance in a cell line or tissue by mass spectrometry
Resource: https://www.proteomicsdb.org/

Genes (1476):
SMYD5, RCOR2, ARVCF, INO80, PRKAR1B, HASPIN, ZBED1, ANKRD28, ALDH1L2, STX6, PCCB, ZMYM2, CASP3, IWS1, CTSC, RNF138, KIF2C, SLC7A8, SPRYD7, AEBP2, TRIM71, ARMCX2, CBX2, SRSF11, SLC9D1,
RBMS1, SCYL2, NEU1, SHPK, OSBPL1A, PTRH2, TEAD1, SMYD4, PPIL4, APLP2, ESPL1, ABCC5, CYB5R2, DESI2, GTF3C2, PIAS1, POU2F1, DNAJB4, PAIP2B, RAVER2, GNB4, MCU, MACO1, AGAP1, KRTCAP2,
PHLPP1, MRPL27, UNG, BRD2, NCLN, ERLIN1, PKP2, HSPA2, RABAC1, SPPL2B, NME4, PAIP2, UBIAD1, FBXO38, KIF22, SMG6, LRRC20, EMC8, DPY19L1, FAM169A, JARID2, ATP6V1D, TAGLN, CDK4, AS3MT,
WDFY1, ORC3, HSBP1, RBFOX2, SPRY4, SGTB, SENP2, BOLA3, MPRIP, SRRM2, EXOC6B, TAOK2, DCAF13, RERE, TACC2, FADS1, GYG2, CAMSAP2, PAAF1, SDHC, DHX29, SEPTIN3, TRAM2, THAP11, POMK,
MEX3D, MFN1, FAR1, TNFRSF10B, AGO1, EIF3K, CD99L2, SECISBP2, GPRC5B, SLC38A2, TRMT1, KDM6A, NFATC2IP, COA5, DAB2IP, PELP1, RBPMS2, FBXL6, PHACTR4, SLC25A29, BLTP3B, KIAA1671, ZNFX1, VAMP2, ZCCHC17,
BET1, KIF18B, DUS3L, GCC1, CXADR, CPSF1, SNX9, LOXL2, RANBP6, SNAP47, ZNF532, SMG8, SEPHS1, CEP290, HPS6, IRS1, TELO2, LRP1, TAGLN3, LRIF1, BOD1, GGT7, RAB11A, GIPC1, NAT14,
RYBP, PATZ1, ARMC7, GNA13, MXRA7, SUPT6H, SCAND1, TIMELESS, GSK3B, USP33, DOP1B, ANKRD17, CELF1, DHX8, LRPAP1, ITM2B, CNN1, RRP7A, POLA1, TP53I3, OBSL1, CHCHD4, NFYA, MTA1, CHEK2,
LCMT1, ATP1A3, MTCH1, UGGT2, MYL6B, AMZ2, FADS3, TTC17, WDR7, ANPEP, HYCC1, SELENON, MDN1, NAV1, POP4, VAC14, DNMT3B, TBC1D4, IFRD2, LRWD1, USP7, SH3BP4, TRMT11, PHAF1, CALB1,
NAE1, GTF2H4, HUS1, TXNL4A, UGCG, TMEM223, LARP4, GJA1, UBE2A, BTBD2, ATP6V0A2, JMJD1C, SHROOM2, SALL4, ZNF462, DCUN1D1, PRPF38A, PKD1, YBEY, OCLN, USP40, CCS, USO1, SLC35A3, XPO7,
USP39, EXOC7, TCF3, FADS2, SCLY, TEPSIN, RRM2B, XPNPEP3, ZFPL1, LOX, SELENOM, CDC20, IGSF8, BCAT1, PUM1, OFD1, AP1S1, SIK2, AGO2, MED21, PTDSS2, MFGE8, ZWILCH, FPGS, URB2,
ZFYVE1, TMEM50A, ALS2, CASZ1, SLC6A6, ACP2, ARPC1A, GPSM1, ANKS1A, MRPL21, IVNS1ABP, MRPS31, SEMA4C, MORC3, DOHH, BMP2K, NXN, TTC27, CEBPZ, DVL3, GPX8, ZYG11B, LLGL1, HMBS, STYX,
MANSC1, PRKCZ, NAA16, PPP4R1, SLC7A6, DHX57, KLHDC4, POLI, SENP6, SCD, GSKIP, PHYH, POLR1C, PRMT7, RPUSD2, SMPD4, MRC2, CGGBP1, SLC5A6, MRPL16, ATP6V1E1, POLG, ZNF277, AXL, BCL7C,
SQLE, TRAPPC6A, NABP2, LAMC1, QRICH1, FAM111B, ATP6V1H, KIAA0319L, CDK18, RAD54B, TMEM237, AUH, IL6ST, GNAO1, TRERF1, PEAK1, SUGP1, SORL1, RSF1, TIGAR, DDX49, SPAG9, MEX3C, NMRK1, EIF2AK4,
ANAPC13, ABCC1, PKD2, FNTA, PHF10, NOP16, NISCH, PLCB3, LIN7C, MRPL10, TXNDC9, TNRC18, N4BP2, FCGRT, CHP1, MTO1, FGF2, CTU1, C17orf75, TIMP2, SAV1, VSNL1, PCOLCE, EHMT2, RMI1,
NPC1, POU5F1, RILPL1, MRPS7, TFB2M, TNRC6B, GATAD1, TFB1M, WFS1, ARAP3, YEATS2, NCAPD2, KANK1, SKA3, MID1IP1, CDCA5, POLR2I, P3H3, NRBF2, EPN1, KNTC1, DIAPH3, EHD2, MAK16, EOGT,
EIF2AK3, ATG101, ACBD3, ARMC10, ATP2B1, RPP14, DPF2, CBS, CNOT12, RBPJ, COPS4, HDLBP, SPATA20, ARRB2, FAM193A, FAM114A1, UGP2, HERC4, SP4, NDEL1, CCDC85C, TFAP4, ELP3, SLC9A1, PEX5,
PTBP2, UBE2S, LARS1, ERG28, GNA14, SLC41A3, PIEZO1, C6orf132, ATP2B4, MEN1, LAMA1, SASS6, RAC3, ARL15, ENPP1, PIK3C2A, AGPAT1, DIP2A, COL5A1, CACNA2D1, TAB1, TOPBP1, CBFA2T2, LTN1, SLC75A1,
NT5C2, TRIM27, MCL1, CUL5, ABCD4, FBXO30, LBH, PIH1D1, TMEM120B, POLRMT, DCAKD, TGFB1I1, IFT27, CSGALNACT2, NUCB1, RHOT1, NLN, NUP188, GNS, WDR45, NUDT9, G3BP2, ATP13A3, PSMC4, ERC1,
OIP5, KIF7, TMCO6, NRM, AAAS, SMARCD1, SELENOI, HRAS, ADAT1, DST, RAB11FIP5, LSM1, ATXN2, TM9SF3, NEK3, ARHGEF10, ZNF830, FASTKD1, FNDC3B, TBCEL, AZI2, FLVCR1, CDCA2, YBX2, SMAD4,
ITSN1, TEX10, MT-ND1, TRIP6, GFPT2, POLR3A, MACF1, PDP2, KPNA3, DPP4, ALMS1, RAB3B, XPO5, RBM4, CTNNAL1, LUC7L, ELOF1, AKT1S1, CADM1, CHN1, CETN2, ZGPAT, MICALL1, ATP6V1C1, KIF20B,
CRIM1, PBX1, SIN3A, BEND3, POLR2D, LARP1B, GPNMB, ABCB7, CNOT4, RBMS2, POLR2K, ZNF428, MINPP1, XRN2, MLST8, EIF1AD, FMNL2, SLC16A2, YTHDF3, LEMD3, USP48, GPC6, CENPH, DYNC1H1, KDELR1,
ZNF24, TTC5, NF1, POLR2A, ATRN, ALG9, GPBP1, WASL, GULP1, DTX2, ENAH, CDC42BPG, PPP4R3A, CDC123, VAT1L, MTMR10, SNRNP200, RPP40, FAP, ARHGEF40, PIKFYVE, GDAP1, PLXNA2, UBR5, TMPPE,
SHC1, TAF5, SYDE1, ZNF511, RNF139, UBXN6, CDCA8, SELENOS, SH3PXD2B, VLDLR, EIF4EBP2, NCBP1, DAB2, OTUD4, HNRNPH2, SSBP3, NCAPD3, MT-ND4, TMEM9, PRSS8, VRTN, PLCG1, FARP2, TOM1L1, SETMAR,
EDRF1, COBLL1, PUS7, TNFRSF12A, RCN2, HOMER1, PHF21A, MAPK7, RRP12, KIAA1586, TTI2, QSER1, RANBP10, WNT5A, CRMP1, SLC25A46, C5orf22, WDR35, TRIOBP, BARD1, ITGB8, AFDN, IPO11, ITGA1, CCDC47,
ADAM10, STX2, SNX18, ERI3, METTL3, PLD2, BTAF1, SALL2, ZMYM4, RGL2, SAR1B, AHDC1, COL6A1, USE1, UBE2F, ITGB5, OSGEPL1, MAGI1, SREBF2, ZMYND8, USP22, CDC42EP2, SPECC1L, KAT7, CDC16,
RAB33B, IPO5, MORF4L1, INO80C, PLXND1, DYNC1LI2, IGF1R, PXN, NDUFC1, PNO1, RNF168, TMEM59, GTF2IRD1, NME2P1, ZBTB2, PGM2L1, DOCK1, C19orf25, PYGO2, SGPL1, MAP4K3, CCDC28A, PTK2, KDM2B, PGPEP1,
SAMD4A, RICTOR, SORBS2, HAUS6, RND3, MED28, TMTC3, ERF, ZMYM1, RDH10, SLC38A9, PTS, VPS41, SACK1D, TMX2, FCHSD1, SUOX, LYPLA2, EXOSC7, GORASP1, FRMD6, MAP1A, TAF12, IMPACT, NVL,
CTTNBP2NL, DBNDD1, CLCN7, MARVELD3, UBR2, CCNY, FHIP1A, RNF121, UTP3, FKBP9, ACACA, CHUK, WEE1, LMO7, MTMR2, TLE1, UBTD2, PDCL, SKA1, ORAI1, TTF1, DCUN1D3, NMT2, COBL, GDPGP1,
BCOR, TERF1, PPP1CB, TYW3, PRKD1, TTI1, TRIM24, FASTKD2, LTV1, CDCA7L, DOCK7, HAUS2, PHAX, TMED5, WBP11, DDX20, CHST14, SUGT1, PLEKHA7, TAF8, ITCH, NUP160, CARD10, SAP130, NUFIP2,
DNAJB6, PPP2R3A, TMEM147, PBX2, BTD, NEK7, ZC3H6, PIPOX, HSPB6, GTPBP10, ANKLE2, ECI2, LZTS2, DNAJC10, DPH5, YTHDC2, IRGQ, PRR11, PARVA, OSBPL10, DNMT3A, DDX59, BRAP, EYA3, SAMD4B,
DBN1, SEC24A, KLHL7, JADE3, AP3D1, HEATR5A, PUSL1, EPG5, PSMG3, ZNF787, DPPA4, NUP155, CEP78, SNX33, NELFA, SPG7, RNF2, ARHGAP35, XPR1, CENPU, LMTK2, ARL1, PLD3, GNA11, QSOX2,
SKIC8, ODR4, PRNP, LMCD1, TSPAN6, DNAJC1, ATP6V1A, TRPC4AP, SNTB2, LPP, LIG3, PIGU, DGCR8, WDFY2, YAP1, RIOK2, TSC22D2, ATRX, FZD7, NOL9, C1orf122, ARIH2, BCAM, YES1, COL5A2,
EVI5, CINP, SMPDL3B, TAF15, SH2D4A, TMEM39A, MARCHF5, NDUFAB1, MELK, PLEKHA5, C2orf76, MLLT11, EIF3E, TFDP1, ANKRD52, CSPP1, FARP1, ADAM17, FCER1G, PACSIN3, SKIC2, LIN28A, BAZ2A, GLB1, NXF1,
GNPTG, ITM2C, POGZ, BSDC1, TP53BP2, XIAP, UBQLN4, ITGA5, MAP1S, PLK1, KIRREL1, TSR2, CHMP7, RNF13, PDPR, NMRAL1, AAK1, ZNF483, SLC25A26, SERINC5, TMEM14C, RC3H1, NAGLU, IGFBP5, EXOSC4,
ESRP1, TAF7, BPTF, MOCS3, PLEKHM2, ORMDL2, SCYL3, ABLIM3, TNRC6C, DLGAP5, PTGR1, CUEDC2, HEATR1, PBXIP1, PTGIS, AURKB, NEK1, BCR, SLC39A10, SRPK2, SDF4, TPRKB, SYNC, NUDT15, IQSEC2,
LUZP1, TPCN1, COPE, ACAD11, CTSV, PRSS23, UBAC1, NAA25, EPC1, CHEK1, RNF167, DGKQ, RAD51, TRIM3, MAP3K7, GEMIN2, MAPK14, URGCP, CENPK, ANK3, NSUN2, NCS1, GCC2, MRPS25, NINJ1,
NAA38, NOL12, C8orf82, DDX52, HDAC7, EP400, CRTC3, HSD11B2, ARSA, DIS3L2, RCN3, TSC1, PGM3, RRAS, BSCL2, MACC1, RAB31, RAB17, GOLT1B, GEMIN4, WDR89, GRPEL2, ANO10, ZNF219, KCTD10,
EP300, PHC1, THADA, SFRP1, OPTN, IGFBP6, RFWD3, PIK3R4, TTC21B, MAP4K5, LATS1, MRPL32, MAN2A1, ADNP2, DCLK1, P3H2, ARB2A, CHAF1A, PRPSAP1, DHX34, PCYT1B, DCTN4, ATG9A, MTG1, ENG,
NCDN, COL4A2, LYRM4, GPX7, PLCD1, TMEM201, UTP25, TRIM33, BET1L, PDCL3, TTC39C, SOWAHC, TRMT13, KDM5B, DOLK, TMEM87A, CHD4, PTPN14, SERPINB2, NOS1AP, SPATS2, SNX21, CDR2, RPRD1A, BID,
DDX47, VPS37A, BAG6, LIMK2, NQO2, GPATCH4, PXDN, STC2, UAP1L1, MMS19, ZNF618, HNRNPLL, HOOK2, IGF2BP2, TRAPPC6B, GRB10, SUN1, LDLR, RPP25L, ARFGEF1, STARD13, C1orf50, FBXO11, DCP2, GSTM2,
DOCK5, NOSIP, PEX1, CCDC6, BRAT1, ZW10, GGCX, COL12A1, EML1, CHST12, STX16, ABHD6, MRPS18C, POLE2, PAPOLG, SNRNP40, ANKZF1, STXBP4, CTBP2, OSBPL5, WRN, MSI1, ROBO1, DPYSL4, GTF3C4,
RAB34, IMPA2, SOX2, PTK7, GALNT4, GORAB, RIPK1, FLAD1, ATN1, EDIL3, CPVL, VASN, CNPY4, LUM, GMEB1, FKBP7, NCKAP1, LAMTOR2, RAI14, RRP1B, RBM15B, GNG4, DNAL1, TRIM44, COG3,
CAMSAP3, MORC2, MTOR, TBPL1, WDR12, ALPL, FSTL1, HMMR, HIRA, SNX27, TPBG, LIN28B, FBLIM1, COX19, DNM3, DAPK3, EMC2, BIRC5, FOXJ3, ZNF592, CCDC71L, FAAP100, CMC2, ARID2, GOLGA5,
MTR, L1TD1, TXNL4B, NUP133, TMEM131L, MPV17L2, TMEM165, NHEJ1, TAF10, GTSE1, SEC24B, SFRP2, CHTF18, APPL2, EXOC5, CHD8, KIF5C, COPS2, TNPO2, NFXL1, POLD2, NTPCR, ARHGAP39, BUB1B, HABP4,
B4GALT4, CAP2, HECTD3, CDS2, NSMCE4A, MAN2B2, ZC3HAV1, RAB23, DDX10, ADPGK, ZNF121, ADD2, PDZD11, INTS2, ARMC9, HMG20B, AP2B1, XPO4, CBLB, ADAMTS1, DFFB, NBEA, IFT140, WNK2, DAPK1,
CHURC1, UBR1, ZNF574, ARG2, SCOC, DHX36, THAP12, TSPAN9, TMEM38B, TRAF6, ATG4C, ARHGAP12, NELFCD, NUP62, TMEM184C, PCGF2, SIN3B, TDRKH, TOP3B, PAPSS2, SAC3D1, IRF2BP1, GAP43, PHF20, MTA3,
PUS3, UBP1, DOLPP1, CAMKV, INTS4, GPC4, GTF2H3, ARHGAP8, KAT8, GBA1, LIPA, CETN3, VAMP4, SESTD1, IGFBP7, YIPF5, FANCI, CHAF1B, BUD13, ABCD1, ZFP36L2, FLCN, REST, EXOSC3, SMARCA1,
GALNT7, COL6A2, ZNF217, CDC26, CCNL1, TACC3, PAF1, ECPAS, ANGEL2, MYBL2, AP4B1, MPDZ, PPP1R8, AP1M2, AQR, POP7, CCNB2, USP28, P3H4, PSME4, SACS, GRB7, GMNN, MRPL42, CTIF,
CSNK1E, ZSCAN10, CCDC28B, TRPT1, SLC25A21, TRIM11, RFX1, MT-ND6, INCENP, LRSAM1, RASAL2, UACA, CUL3, UBE4B, PDLIM7, ANAPC7, RFX7, MPV17, NT5DC2, CRCP, CSNK2A2, POLR1H, POLB, CRTAP, DPCD,
TMEM106B, PHF12, NUMBL, SIRT3, LARS2, SEC23A, NANP, PRKCI, KLC4, PKMYT1, MOXD1, WDR6, FBXO9, UTRN, RNF220, STXBP6, HELLS, CTPS2, SETD2, HTD2, VANGL2, SELENOO, LRRC8A, POLR3G, ESRP2,
NASP, DCP1B, TBX3, MRPL15, SRSF8, RNF181, TUBGCP2, SCML2, SLC27A3, YY1, BAG4, DNAAF10, SCNM1, ANKRD40, EXTL2, WDR62, CHPT1, HECTD1, FBN1, PLSCR3, MRPS11, FERMT2, UBA3, SENP3, ZHX2,
ATP11C, ROR1, TRIM56, MRPL4, SHROOM3, CHML, UFSP2, COL1A1, ERBB2, FGD4, KIF11, XXYLT1, TSPYL1, PPP2R5E, PPP2R1B, FAHD2A, WDR46, TWSG1, CSNK1D, CABIN1, NT5E, RPF2, IBA57, ARSL, ADAM9,
SV2A, CYRIA, GTF3C1, GTF2A1, ERLEC1, FKBP10, UBR4, SNX14, ASPH, NUCB2, UTP20, TRIO, CRABP1, MCTS1, MTMR9, CHD7, METTL15, FADD, SPICE1, POFUT2, UBE2J2, STBD1, PLAU, PRKAB2, UPF3B,
LRRC41, AUTS2, RIPK2, GLE1, UBN2, PEX26, ERCC1, HSD17B7, ZNF451, ECT2, CCPG1, FKBP8, LMF2, GPAM, MYL9, MED29, ORC2, SNRNP27, ZMYM3, EPHA1, PREP, PIP5K1A, KANK2, PTPN12, NSMCE2,
MGAT4B, LYST, SYAP1, SLC2A6, GAMT, GPN3, WDR83, CASK, AIF1L, EXOSC1, KANSL3, CTNNBIP1, INTS3, RREB1, CDK2AP1, UBAC2, ELAC2, CENPF, RPL17, TSEN15, BDH2, RTCA, MID1, TXLNG, TP53BP1,
COL6A3, LARP6, NRBP2, CCDC134, MSH2, CTDSPL2, KDM1A, CRKL, SIRAL1, GRSF1, DERL2, USP11, KATNB1, LAMB2, INTS5, AMBRA1, TMEM115, CAPN5, THOC6, ZNF644, PROM1, EXOC3, COL1A2, COL4A1, GLDC,
RPP21, DSCC1, CHPF, MRPL33, GOLGA4, KCMF1, NUS1, USF2, COMMD5, WDR74, MSH6, PIGK, NRBP1, MYADM, TPRG1L, PARD6B, RIC8A, CPD, MOSPD2, AP2A2, TBC1D7, ANAPC5, KIF1A, GEMIN6, KIFBP,
MYH10, SASH1, TAF4, GTPBP8, R3HCC1L, IGF2R, DUS2, NR2F6, MT-CO1, ASPSCR1, NUMB, POLR2G, COPS7B, GPT2, PRP4K, SEC24D, PSMD12, RCCD1, MNAT1, PCDH1, OTUD5, ACAA1, BRD3, ETNK1, CDC42BPA,
DNM2, SEZ6L2, ZNF638, DHRS11, ERLIN2, UPRT, CLDN7, CENATAC, ANKRD39, MAP3K2, TMA16, SNX12, PAK1, MEST, RALGPS2, PTPN13, FBLN1, CIT, APP, SARS2, USP19, TRAPPC11, DYNLT1, GLG1, ANTXR1,
CLASP2
